Disease: hyperinsulinemic hypoglycemia
Species: Rattus norvegicus
Database: Rat Genome Database disease ontology annotations
Description: A carbohydrate metabolic disorder that involves low blood glucose resulting from an excess of insulin.
Identifier: DOID:13317
Synonyms: autosomal recessive hyperinsulinism; familial hyperinsulinism with pancreatic nesidioblastosis; hyperinsulinemia hypoglycemia of infancy; hyperinsulinemic hypoglycemia of infancy; infancy hyperinsulinemia hypoglycemia; islet cell hyperplasia
Parent terms: is a hypoglycemia
Child terms with annotated genes: familial hyperinsulinemic hypoglycemia 7 (1); familial hyperinsulinemic hypoglycemia 4 (2); familial hyperinsulinemic hypoglycemia 3 (1); familial hyperinsulinemic hypoglycemia 6 (1); familial hyperinsulinemic hypoglycemia 2 (1); familial hyperinsulinemic hypoglycemia 1 (2); familial hyperinsulinemic hypoglycemia 5 (1); familial hyperinsulinemic hypoglycemia 8 (1); Congenital Hyperinsulinism (8)
Evidence codes: ISO sequence orthology

Genes annotated directly (9):
- Abcc8 (ATP binding cassette subfamily C member 8): ISO from ClinVar PMID:10194514; ISO from ClinVar PMID:10202168; ISO from ClinVar PMID:10204114
- Btk (Bruton tyrosine kinase): ISO from ClinVar PMID:11438999
- Cacna1d (calcium voltage-gated channel subunit alpha1 D): ISO from ClinVar
- Gck (glucokinase): ISO from ClinVar PMID:19884385
- Hadh (hydroxyacyl-CoA dehydrogenase): ISO from ClinVar PMID:16725361; ISO from ClinVar PMID:25741868
- Kcnj11 (potassium inwardly-rectifying channel, subfamily J, member 11): ISO from ClinVar PMID:10559219
- Nsd1 (nuclear receptor binding SET domain protein 1): ISO from ClinVar PMID:25741868
- Wars2 (tryptophanyl tRNA synthetase 2 (mitochondrial)): ISO from ClinVar PMID:25741868
- Yars1 (tyrosyl-tRNA synthetase 1): ISO from ClinVar PMID:27633801

Further genes annotated to more specific terms (7):
Glud1 Slc16a1 Insr Kcnt2 Slc25a36 Tbc1d4 Hnf4a
